Cell type: Leydig cell, Testis
Species: Mus musculus
Database: CellMarker 2.0
Cell Ontology: CL:0000178
Papers: Testosterone disruptor effect and gut microbiome perturbation in mice: Early life exposure to doxycycline. Chemosphere 2019 (PMID 30738315) | Alginate oligosaccharides improve germ cell development and testicular microenvironment to rescue busulfan disrupted spermatogenesis. Theranostics 2020 (PMID 32194870)
Tissue: Testis
Condition: normal

Marker genes (4):
- Hsd3b1 (hydroxy-delta-5-steroid dehydrogenase, 3 beta- and steroid delta-isomerase 1): experiment (PMID 32194870)
- Inhbb (inhibin beta-B): experiment (PMID 30738315)
- Insl3 (insulin-like 3): experiment (PMID 32194870)
- Star (steroidogenic acute regulatory protein): experiment (PMID 32194870)
